Autoimmune Lymphoproliferative Syndrome Type 1, Autosomal Dominant
Homo sapiens, DisGeNET, curated associations

UMLS: C2717884
Class: Disease or Syndrome

Associated genes (4):
- FAS (Fas cell surface death receptor): score 0.30; CTD; 2 papers
- FASLG (Fas ligand): score 0.30; CTD; 0 papers
- CASP8 (caspase 8): score 0.30; CTD; 0 papers
- NRAS (NRAS proto-oncogene, GTPase): score 0.30; CTD; 1 papers
